Organism: Homo sapiens
Source: Harmonizome dataset DGIdb Drug Targets 2026
Set type: drug
Association: protein-drug associations by data aggregation and curation
Measurement: association by data aggregation

Genes (11):
- ATG4B (autophagy related 4B cysteine peptidase)
- HMGB1 (high mobility group box 1)
- PLA2G1B (phospholipase A2 group IB)
- TARDBP (TAR DNA binding protein)
- PPARD (peroxisome proliferator activated receptor delta)
- HSP90AA1 (heat shock protein 90 alpha family class A member 1)
- BAZ2B (bromodomain adjacent to zinc finger domain 2B)
- ALDH1A1 (aldehyde dehydrogenase 1 family member A1)
- KDM4A (lysine demethylase 4A)
- GMNN (geminin DNA replication inhibitor)
- AR (androgen receptor)

Set: BIFONAZOLE
Link: https://dgidb.org/results?searchType=drug&searchTerms=BIFONAZOLE
